ERBB2
Homo sapiens, miEAA, miRTarBase mature

microRNAs (72):
hsa-miR-3622b-5p, hsa-miR-3667-3p, hsa-miR-155-3p, hsa-miR-3127-5p, hsa-miR-4653-5p, hsa-miR-375-3p, hsa-miR-548d-3p, hsa-miR-3921, hsa-miR-125a-5p, hsa-miR-1296-5p, hsa-miR-329-5p, hsa-miR-4790-5p, hsa-miR-4441, hsa-miR-205-5p, hsa-miR-4273, hsa-miR-199a-5p, hsa-miR-4326, hsa-miR-486-3p, hsa-miR-3116, hsa-miR-7109-5p, hsa-miR-331-3p, hsa-miR-301a-5p, hsa-miR-21-5p, hsa-miR-4677-5p, hsa-miR-4464,
hsa-miR-199b-5p, hsa-miR-146a-3p, hsa-miR-4748, hsa-miR-7156-5p, hsa-miR-593-3p, hsa-miR-6754-5p, hsa-miR-193a-5p, hsa-miR-6734-3p, hsa-miR-670-3p, hsa-miR-4315, hsa-miR-134-5p, hsa-miR-130b-3p, hsa-miR-193a-3p, hsa-miR-4506, hsa-miR-22-3p, hsa-miR-7845-5p, hsa-miR-6868-3p, hsa-miR-4680-3p, hsa-miR-498-5p, hsa-miR-6072, hsa-miR-5187-3p, hsa-miR-6891-3p, hsa-miR-125b-5p, hsa-miR-2116-5p, hsa-miR-6795-5p,
hsa-miR-552-3p, hsa-miR-133a-3p, hsa-miR-323b-5p, hsa-miR-22-5p, hsa-miR-541-3p, hsa-miR-559, hsa-miR-6885-5p, hsa-miR-124-3p, hsa-miR-6887-5p, hsa-miR-4427, hsa-miR-4270, hsa-miR-6739-3p, hsa-miR-328-5p, hsa-miR-301b-5p, hsa-miR-888-3p, hsa-miR-326, hsa-miR-3140-3p, hsa-miR-25-3p, hsa-miR-34a-5p, hsa-miR-211-3p, hsa-miR-6730-3p, hsa-miR-4790-3p
